acetolactate synthase regulator activity
Nakaseomyces glabratus CBS 138, Gene Ontology annotations

Binds to and modulates the activity of acetolactate synthase.

Identifier: GO:1990610
Parent terms: is a enzyme regulator activity
Aspect: molecular function
Evidence codes: IEA electronic annotation

Genes annotated directly (1):
- CAGL0H03905g: enables, IEA
